# nephrotic syndrome type 17

Organism: Homo sapiens
Source: Alliance of Genome Resources disease annotations
Evidence codes: IAGP association of genotype and phenotype

A familial nephrotic syndrome that has material basis in by homozygous or compound heterozygous mutation in the NUP85 gene on chromosome 17q25.

Associated genes (1):
- NUP85 (nucleoporin 85): implicated, IAGP

Identifier: DOID:0080392
Synonyms: NPHS17; NUP85-RELATED CONDITION
Parent terms: is a autosomal recessive disease; is a familial nephrotic syndrome
